Organism: Arabidopsis thaliana
Source: Gene Ontology annotations
Aspect: molecular function
Evidence codes: EXP inferred from experiment; IBA biological aspect of ancestor; IDA direct assay; IEA electronic annotation; ISS sequence or structural similarity

Genes annotated directly (6):
- ASP5 (aspartate aminotransferase 5): enables, EXP PMID:18318836; IDA PMID:7766905; EXP PMID:9535706; EXP PMID:9611168; 2 more
- ASP3 (aspartate aminotransferase 3): enables, EXP PMID:18318836; EXP PMID:9611168; IEA; ISS; 1 more
- ASP4 (aspartate aminotransferase 4): enables, IEA; ISS; IBA
- AAT (aspartate aminotransferase): enables, IDA PMID:21102469; IEA
- ASP1 (aspartate aminotransferase 1): enables, EXP PMID:18318836; IDA PMID:9535706; IEA; ISS; 1 more
- ASP2 (aspartate aminotransferase 2): enables, IDA PMID:9535706; IEA; ISS; IBA

Shown not to apply (1):
- CORI3 (Tyrosine transaminase family protein): enables, IDA PMID:12525491

GO term: L-aspartate:2-oxoglutarate transaminase activity
Catalysis of the reaction: L-aspartate + 2-oxoglutarate = oxaloacetate + L-glutamate.
Identifier: GO:0004069
Synonyms: L-aspartate:2-oxoglutarate aminotransferase activity
Parent terms: is a amino acid transaminase activity
